Organism: Homo sapiens
Source: miEAA, miRWalk Organs mature

microRNAs (6):
hsa-miR-29a-3p, hsa-miR-15a-5p, hsa-miR-16-5p, hsa-miR-520b-3p, hsa-miR-15b-5p, hsa-miR-30c-1-3p

microRNA set: Killer Cells Natural
